Organism: Homo sapiens
Source: ChEA3 tissue library, skin
Content: genes co-expressed with the factor in samples of this tissue

Co-expressed genes (300):
ASXL2, MED13, EP300, ATXN7, MRTFB, MED14, KIAA1217, DDI2, RBM33, ARFGEF1, UBN2, GSK3B, DICER1, TET2, ATF7IP, KMT2A, PTBP3, ANKRD17, PRRC2C, TRIM33, PDE7A, MYSM1, GATAD2B, RALGAPB, BRAF,
ARHGAP32, DDX17, TJP1, ZNF462, STRN, SMG1, NIPBL, LRBA, ANK3, KAT6A, DOCK9, WNK1, TAB3, TP63, FRYL, BTAF1, ELK4, KIAA1671, CLASP1, UBR5, CHD7, OTUD4, CCDC6, BRWD3, PPP4R3B,
ZNF507, PRDM2, NUFIP2, POU2F1, PANK3, WDFY3, MBNL3, RBM12B, KMT2C, TAOK1, CDK12, AFF1, SOS1, RELCH, VPS13A, GAB1, PCGF3, EFCAB14, BAZ2B, MLLT10, NFATC3, SFPQ, MTRNR2L8, NCOA2, CXADR,
NFAT5, AFDN, BPTF, CD2AP, PGAP1, USP34, LRRC8B, USP24, SLMAP, PLEKHA1, SMG7, N4BP2, TAF1, NHLRC2, ZFC3H1, TET3, ATAD2B, AUTS2, FGFR2, NSD3, FHIP1A, KDM7A, FKBP1AP2, OGA, NF1,
REL, SELENOI, SPEN, ZNF736, WDFY2, ZSWIM6, NCOA6, MBTD1, SETD5, CTNND1, ATP11A, YTHDC2, DENND11, ABLIM1, ANKHD1, EMB, NSD1, ROBO1, NCBP3, AFF4, FOXN3, GRIP1, STIM2, RPRD2, GTF2I,
PHF3, PTPN3, LATS1, ARHGEF12, AKAP11, CNOT1, RASAL2, GAREM1, PPM1L, IQGAP1, NR2C2, ICE1, KLF3, ARID1B, AP1G1, WAPL, CLIP1, POGZ, STON2, ICE2, CHD6, DIAPH2, PUM1, TIAM1, TUT4,
RNPC3, RABGAP1L, HIVEP1, TMPPE, MAP3K2, QSER1, PCF11, GPBP1L1, TC2N, TCF20, FNBP4, GRHL2, PRP4K, BOD1L1, CHD2, PPP1R13B, NCOA3, LNPEP, SP1, ZNF217, MEF2A, CREBBP, NFIB, CCSER2, ZMYM2,
HOOK3, EXOC6B, PIK3C2A, ASH1L, PUM2, ATP11B, TRPM7, VWA8, RBM12, HMGCR, GUCY2C, TMEM131, FGD6, PAPOLA, EIF4EBP2, CNOT6L, ACACA, SSH2, RP11-797H7.1, CCNJ, MTRNR2L1, RCOR1, SPDYE16, PTPN12, PIK3C2B,
ZC3H6, FAM135A, SH3D19, PURB, SFT2D2, HUWE1, MED13L, RALGAPA1, SDR42E1, DSC3, HLF, ZNF609, HIPK3, CRYBG1, CELF1, DOCK4, GRK3, KDM3A, ATF7, CLASP2, AIG1P1, TCERG1, SESN3, SCAF4, NKTR,
KIF1B, UBE3A, CPSF6, PLXDC2, PNISR, KMT2E, ESRP1, PARP8, MPP7, MEX3C, KDM5B, CREBZF, MTSS1, MARF1, PCM1, BRD10, SPOPL, STOX2, DLG2, WDR26, ZNF107, CTDSPL2, MON2, BRWD1, MTX3,
CSDE1, P2RY1, MCC, HOMER1, RNF38, FNBP1L, DDX18, FOXO1, SETD2, HECTD4, FAM184A, U2SURP, PIK3CB, UBE4B, IL1RAP, CFLAR, ATG2B, KIF21A, PDZD2, NPNT, RP11-1023L17.1, SACK1B, TSHZ2, NCOR1, ZBTB39,
HNRNPA3, GLI3, TANC2, MAST4, CCNI, STRBP, OTX1, VANGL2, SMARCC1, DMTF1, COBLL1, ANKRD18A, TOP2B, ZNF800, PHF14, BIRC6, GCSAM, MACROH2A1, KIAA1328, PRR14L, PRKX, VN1R21P, NUTM2D, RP11-488L18.4, SH3RF2

Transcription factor: RFX7 (regulatory factor X7)
